# GOMF_PHOSPHATIDYLINOSITOL_MONOPHOSPHATE_PHOSPHATASE_ACTIVITY

Organism: Mus musculus
Source: MSigDB 2026.2.Mm, GO molecular function

phosphatidylinositol monophosphate phosphatase activity

Members (15):
Fig4, Inpp5f, Mtm1, Mtmr1, Mtmr14, Mtmr2, Mtmr3, Mtmr4, Mtmr6, Mtmr7, Pten, Ptpmt1, Sacm1l, Synj1, Synj2

Exact source: GO:0052744
